Organism: Homo sapiens
Source: Enrichr library ARCHS4 Cell-lines
Set type: genes most highly and specifically expressed in a cell line or tissue across uniformly processed public RNA-seq samples
Resource: http://amp.pharm.mssm.edu/archs4

Genes (2393):
BAIAP2L2, GLI1, EIF4BP7, MROH7-TTC4, SCX, TMCC3, HERPUD2, BMS1P11, VSX1, MAGOH2P, RPL6P12, SH2D5, NCF1C, NPIPB8, CYP3A4, RNF19B, SH3BGRL3, MYOF, KRT18P8, EEF1DP6, MTND5P10, CLCF1, RFX8, HSD17B3, OR56B4,
HMGA1P8, CDC42P5, KRT8P8, PRSS1, TSPY5P, UPK3B, RPS7P5, FUT2, SMIM5, GCNA, RNF224, RPL13P2, EEF1A1P8, ERN1, OR4F29, CIB1, ITGB4, ANXA11, ST14, ADAMTSL5, MISP, ABHD17C, ZNF438, IL13, ELF3,
ANKK1, FTH1P20, RBM22P5, BCL2L15, DUSP6, SERPINB1, CRYBB3, SKAP2, KRTAP5-5, ABCC6, NCAPGP2, HSPE1P26, RENBP, LIPH, GALNT5, ADCY4, HLA-DMA, SERPINE2, RPL30P2, TRIM31, KRT18P1, URGCP, MBD6, LGR6, CASP4,
INPP1, TECPR1, MARK2P8, FAM220CP, SLC6A20, EEF1A1P5, ARHGEF5, RPL36AP45, SECTM1, RLIMP1, ABCG2, TAX1BP1, TPRG1L, ME3, VSIG10, OR7M1P, WFDC13, ZNF521, SRMS, RAC1, PSMD4P1, MYRF, SH3TC2, SPON1, SLC47A1P1,
FTH1P16, HBEGF, PLAUR, LGALS4, REG3G, GRB7, PCMTD1P3, BACH1, PLPP2, SACK1G, KIF19, CPLX1, DUSP5P1, TMEM150A, EN2, MSLN, ARHGEF2, SLC25A45, KRT18P57, RPL18AP16, KIF13B, ANKMY1, RNF103-CHMP3, OAS1, IL20RB,
CEMP1, FMO4, EPS8L1, RPS20P14, XYLT1, NOXO1, EIF1P4, DSG4, GTF2IP23, SPDYE17, TOP1P1, PSME2P2, HOXB8, RHCG, KRT18P48, YRDCP1, EEF1DP1, GGT4P, DHX58, CYP4F12, ARHGAP27, SHC2, LSR, SLC67A1-AS, GUCA2A,
MROH6, UBA52P8, EEF1B2P4, NFATC2IP, KRT8P36, NPAS2, DHRS12, RPL3P9, MIDN, RPS4XP1, B3GNT8, HOXA11, NT5C3A, PCDHGA4, PSMC1P2, RPL7P20, CTAGE15, GBP3, PLAC9, BARX2, TM4SF20, KRT8P17, STEAP1, OPTN, HNF4G,
CHIC2, KRT19, IFI27, ITGB1, LMTK3, WFDC10B, RPL23AP93, SHROOM1, SNX19P2, HOXB6, ALDH3B1, CHMP3, IRF1, PPP1R14D, RPL3P2, SLC38A8, CYB5R2, BICDL1, CD55, EHF, OR6L2P, NDUFB5P2, ATP5PDP4, KLF11, CNGA4,
RAC1P2, ST13P10, TCIM, IL1RAPL1, WDR45, KLF4, TXNIP, ABCC3, PRDM8, FNTA, LARP1P1, IER2, PFN1P6, CNGA1, ZFP36, DTX2, SLC9A3, PLEK2, EEF1A1P21, LAIR2, SSX7, SLC6A7, MTCO1P6, DNAJA1P3, LAMB3,
EEF1A1P28, PDZK1IP1, CTAGE4, IL22RA1, SLC67A1, EBAG9P1, DKK1, ACTG1P23, FHIP1B, PTGIS, VGF, SPDYE12, BMERB1, SCGB1C1, CDC42P3, FBP1, PATE1, PHETA2, SERPINB8, CLDN3, DYNLL1P3, EEF1GP1, RAC1P5, OR13K1P, SPSB3,
RPL37AP1, PEX11G, OSBPL5, RPL12P19, S100A6, KRT8P13, MYO7B, RPL13AP25, PATE3, MXD1, EEF1A1P26, TINAG, CYP3A5, FAM107B, ARHGAP12, RAB3IL1, PCDHGC5, CLMP, SRPX2, RNF207, PHACTR3, RPL31P7, DSG3, AGMO, RPL21P17,
KRT8P19, RPS20P32, S100P, PRMT1P1, RPS18P13, IRF8, MMP1, WNT7B, GARIN1A, FTH1P21, METTL27, RALB, ADCK5, CARD6, FTH1P22, CAPRIN2, TRAF1, IRAK2, HLA-G, HNRNPCL2, NOS1AP, IFIT2, SAMD12, DDC, RHOD,
RPS26P43, NT5CP2, TTLL10, MIMS3P, OCIAD2, KRT16P2, OR5AW1P, GRAMD4P7, YBX1P7, BCO2, MRPS10P1, RPS2P1, CLDN24, WNT16, RPS26P54, EIF4HP2, DSC1, DPPA5P4, LAMA4, RAC1P3, SVIL, IFNLR1, MAP1LC3P, MYL12BP3, UGT1A8,
CCL20, PARP4P1, PLCB3, RNF135, ENTPD8, ZNF511-PRAP1, IMMTP1, SAMD9, GBP1, RTP4, PGGHG, NR4A1, AMDHD2, SNX18P23, PROC, ELOCP19, APLP2, FTH1P5, DUOXA1, HSH2D, ASL, TPT1P5, GPRC5D, MSRA, GNG4,
NT5E, MYO15B, RPL13AP20, GJB2, EDN1, POF1B, KRT18P51, RRN3P1, SLC44A4, TM4SF4, ZG16B, TPRX1, BIRC7, TNFRSF6B, C2CD4C, ASAP2, HPGD, RPL22P11, KCNT1, DNTTIP1, CLEC18B, SDC4, PLAT, TPT1P2, AMOTL2,
RPS3AP41, SERPINB5, PPP1R13L, ECEL1P3, SCTR, EEF1A1P24, SEMA3B, DENND6B, PRSS3P4, PPIAP16, PTP4A2P1, HFE, EEF1A1P34, HLA-E, CITED2, DNAH3, MLC1, HSPE1P4, PCDHB9, KRT18P40, MTND5P1, ETHE1, TRRAP, GAL3ST1, ELK3,
DIP2C-AS1, CCL15-CCL14, RTN2, PSORS1C1, NEURL3, METTL15P1, ZFAND2A, ITGB1P1, POLD4, JUP, ARPC1A, KRT18P3, CYP4F35P, RPL31P61, PEAR1, MUC4, NR1H3, TACR3, ANKRD24, PHF1, DLL4, PHLDA1, HOXB5, FERMT1, ACKR3,
CA2, MYLK4, IL20RA, DNAJC19P9, SLC22A3, SPRY2, IDS, RPL12P9, CD14, PDIA3P2, MT-CO3, PCDHGB9P, EVA1C, KLRC4-KLRK1, PLEKHA6, ALKAL2, UPP1, BRI3, IL17C, SLC22A4, GLIS2, UBE3B, GULP1, CCNG1P1, CACFD1,
GUCA2B, EHD1, SMNDC1, RPS20P10, TGIF2P1, PRB4, SULF2, CXCL16, SGMS2, RPL31P2, EEF1A1P2, HMGA1P1, ESPNL, PKD1, RPL10P5, EXD3, H3P36, CXCL1, ARHGAP26, ALPP, RPL23AP14, EFHD2, SINHCAFP1, GRID1, ENPP7P4,
DOK4, ANXA10, UBALD1, RPL12P47, KCNF1, CHCHD2P9, GTF2IP5, CNTFR, CICP26, BTF3P10, ZNF706, MTND2P16, ATP5MC1P1, IL37, FTLP5, TJP3, DUOX2, PCDHGA5, CCL15, ARHGAP23, S100A4, SNAI2, TCN2, ABCG1, BAIAP3,
ADGRF4, KLF10, TFF2, GOLT1A, RPL7AP14, A4GALT, PCDHB13, HES1, SACK1H, JUNB, RPS14P8, SLC35A1, CNTNAP3, KRT8P41, CALML6, DUSP4, NOS3, CIMAP1B, KRT8P9, GGT2P, SPINT1, SCEL, FLACC1, STC1, MARK2P6,
KCNQ3, MTND4LP30, FBLIM1, POU5F1B, HELZ2, HS3ST1, HNRNPA1P13, KLK12, ZMYND15, NHERF4, KIAA1549L, SNX32, PTGDS, SOX30, SEC16B, SH3GL1P3, LDLRAD1, C4BPB, KLHL32, ABHD11, DEPTOR, FOSB, RPS15AP24, IFI44, TMEM37,
TMEM105, RPS7P4, ADH1C, ETV1, TLR1, EEF1A1P41, GJB5, HMGA1P7, RASA3, SPINT4, KRT17P4, NOG, IMPDH1P10, HNRNPA1P69, RPH3AL, GCNT3, ACOT4, MATN4, SH3BP2, HCG4P7, BCL10, RSPH1, UNC93B5, RPL36AP21, RIPK3,
KRT8P32, FTH1P10, EEF1B2P1, CYP2D6, CIDEB, LY75, NECAB2, KRT18P65, TSSK1B, ACTG1P19, SLC35F3, SSH3, TYMP, PHF5AP1, PIP5K1B, SPRY4, RPS23P8, ABHD16B, MTCO1P53, RPS3AP53, RGCC, KLK11, EEF1DP2, KRT18P11, ASS1P10,
TMPRSS7, HTR1D, MYH15, FTMT, AKAP12, CRACDL, IRF3, TPT1P9, MAFF, CARNS1, RTEL1P1, SBDS, ABCC6P2, KRT19P2, TMEM132B, LMTK2, KISS1, MYADM, BMS1P10, PPP1R1B, UBXN10, TRIM15, GPR132, TSPAN1, CYP4F3,
TNFRSF12A, HMGB3P13, TPCN1, HOXA13, DRC10, JOSD1, MYZAP, TP53TG5, PTPN2P1, ATP6V0CP1, TACC2, RPS4XP11, EEF1A1P14, DYNLL1P1, TNFRSF4, ALG1L9P, SDC1, RPL3P6, OR8T1P, EEF1B2P6, PDPK2P, SEC14L4, TMIGD1, NPIPB15, KRT18P22,
FABP3, BNIP3L, FTH1P3, MUC12, KCNN4, KRT18P28, IL17REL, RPLP0P11, GRIN2D, MNMIP1, ATG2A, DPEP1, LHX1, RPS20P25, SH2D1B, RCE1, MPRIP, ALDH3A1, LMF1, CARHSP1, CDKL4, KRT18P33, DNAJA4, FTH1P23, FOS,
PCDHGB2, RPS7P8, KRT18P25, SH2D3A, RPS2P4, PTHLH, CYP3A7-CYP3A51P, RAB11FIP1P1, ALOX5, AHRR, UNC5A, IL18R1, IL1B, ZC3H12A, PSMC1P5, MMP7, UBBP2, GJB3, SMC3, HMGB1P21, ARHGEF35, PCDHGB8P, RPL6P25, IFITM10, CTRB2,
PCOTH, CRIP1, GGT8P, STYXL1, ANXA2P1, CCDC68, CFAP126, GPR39, RBCK1, NRBP2, TPSP2, EIF4A1P4, GNA15, TM4SF18, ATP6V0E1P1, KNDC1, IL1RAPL2, LUZP1, AXIN1, FTH1, HAP1, SCG2, RPL31P50, NPIPB11, SDHAP3,
KCNK6, RPL12P26, ARAP2, KRT18P32, KRT18P50, RPSAP52, CLDN4, MGAT4B, FRMD8, ANKS4B, CACNA2D4, CBX7, DDR1, RPS15P5, HSPD1P3, BTF3P7, GAPDHP14, CACNG6, MMEL1, IGFL1P1, STYK1, EEF1A1P25, SPTBN5, GPRC5A, CELA3A,
FBXO32, HSD17B2, HCG4B, RPS20P24, VIL1, CXCL5, CDHR5, LYPD2, CDKN2A, SCT, CFLAR, AKR1C4, SULT2B1, NOXA1, MCCD1P2, MT1P3, MUC6, CRYM, PPP2R5B, CYCSP20, EEF1GP2, PPARA, GCKR, TMPRSS5, GRAMD1C,
MRPL35P3, RPL9P18, MST1R, RRAS, NCF1, CBLC, EPCAM, ISCA1P1, BTF3P13, ADH5P4, SPACA4, NALF1, ACOT6, C13orf42, JADE2, NR1D1, TPT1P10, ARHGAP23P1, KLHDC1, CHCHD2P2, NPNT, B3GALT4, IQCE, PRKG2, SRRM2,
TMEM44, PTMAP2, PDK4, LHX3, RPL8P2, KRT18P38, PHB1P5, WSB2, SLC26A3, KRT18P64, AP3S1, RPS2P28, RPSAP39, TCEA1P2, MTND4P35, UHRF2P1, TNRC18, MTND5P19, RPS7P10, DDX55P1, UBE2V2P3, RPL7AP33, SH3YL1, SYF2P2, SLAMF6P1,
NCOR2, EEF1A1P38, VNN2, FCGRT, PARP10, ATF4P4, UNC93B2, KRT18P37, PSD3, KCP, SLC52A2, DUSP10, DACT1, RNF149, LIF, RNF128, TBC1D15, OPLAH, RPL7P23, ARRDC1, NLRP6, ALOXE3, CACNG8, EEF1GP5, CYP3A7,
TMC7, TAPBPL, DDX50P2, MMP23A, RPL7AP8, TRIB3, A1CF, MTND1P15, TLDC2, DEFB103B, RPS12P18, ACTL11P, EEF1A1P10, LGMNP1, MYOM2, RPL37AP8, KRT23, SCGB1A1, TSPAN15, SLC15A1, AHNAK2, RDH10, MED28P3, ACSL5, AGR2,
PRR13, LRP10, RPL21P132, MTCO1P46, PRSS29P, EEF1A1P3, GPS2P1, IGFBP1, FOSL2, LCE3E, G0S2, UBE2R2, TPT1P3, OBSCN, RAP1GAP2, CCDC88B, SCNN1A, KRT18P7, CEP170P1, EMP1, OR5BA1P, MTCYBP21, ECE1, PIGHP1, PLET1,
RPSAP60, CD68, RHOF, RNF103, MVP, SLC7A5P2, CATSPER1, NXF3, IL6R, ADAMTS17, NSMF, DUSP1, ADAM28, YWHAZP7, XPOTP1, SDHDP2, OR2A7, BCL2L10, PCDHB14, MTCO2P2, EIF4EBP3, GOLGA7B, IL15RA, ATOSB, PCDHB12,
DGKA, EEIG1, FPR2, ABTB3, ITGB2, BMP1, GAPDHP49, ZSWIM5, SLC66A3, HNRNPA1P59, RPL13AP2, RASSF7, IGFN1, TRIM10, PLAAT5, SIGIRR, MMP10, ANXA2P3, PRDM11, UGT1A10, DNAJC19P5, STK24P1, ATP8B5P, FAM3C2P, ACBD5,
MYEOV, MTATP8P2, GAST, PITPNC1, CGB2, EVPL, CFD, GSPT2, ATE1OSP, KLF7P1, TAS2R38, CXCL3, KRT8P44, TIMP4, RAB4B-EGLN2, PLEKHN1, RPS7P14, RSAD2, PPIAP22, ARHGEF4, VSTM2L, KRT18P2, RPS10P16, PPIAP29, TAX1BP3,
UBBP1, IFITM9P, TSG101, LDHC, RAC1P7, NLRP3, ECEL1P1, CHMP4C, UNC93B4, KRT18P19, MEAK7, PARP4P2, MYL12AP1, IFNL3, RPL36AP41, KRT8P33, RPL13P6, PGC, SUPT16HP1, C1QL3, TOX4P1, LMO7, SEMA4B, MYL6P3, ANGPTL1,
BTF3P8, TNFSF15, HLA-U, XBP1P1, EIF1P5, ST3GAL5, HNRNPKP2, ARFRP1, SUCLG2P2, AKAP13, IPO8P1, GALE, OXT, EEF1A1P11, RPS2P6, FGFBP1, NEMP2, PADI1, MRPS6, RPS10P2, GUCY2GP, PTPRN2, PPIAP14, KLF14, ABCA10,
EVA1B, AK3P3, RELB, LHX5, RPL23AP55, PRRX2, PARD3, B3GALT5, CHST4, CRIPTOP5, CCDC107, CREG2, MTND2P40, AK3P5, ARL14EPL, TXK, FGF19, CCR9, PCDHB19P, PDX1, PRSS8, DDX3P1, CHRM4, EEPD1, KRT8P1,
CLRN3, FGD5P1, PXN, STEAP2, ANKRD20A5P, PSMB9, TPT1P6, CIDEC, MN1, KLK10, EFNB1, SDCBP2, GATA6, OR4F16, RHOT1P1, MYO1A, SKAP1, KLF5, TRIB1, HKDC1, KRT8P43, DNAJA1P2, ALPG, LYPLA2P1, PTBP1P,
SNRPGP5, WFDC10A, PTMAP8, PPP2CB, PLCXD2, LUM, UBE2H, CYP2S1, RPL10P1, LIPK, IFITM5, PNPLA1, PSCA, TMSB4XP8, CD22, PTK6, PRSS33, CYCSP19, KDM2A, AZGP1P1, DDX3P3, THEM5, SNX25P1, HHLA1, RPS26P2,
HMGA1P3, MUC13, MTND2P9, LCN2, DMRTC2, RPL30P3, DEFB1, CCDC120, RPS20P1, RPS12P2, RPS18P12, C1orf116, EEF1A1P29, KCTD1, OR7E157P, SMAD3, TPT1P14, RPS4XP14, STX1A, C1QTNF1, NHERF2, ALDOAP1, BTBD16, HMGB2P1, IGFL2,
SLC25A5P3, RPL31P1, COX5BP2, TGFA, SYTL5, MUC1, CTAGE11P, FNDC11, GATA4, MTATP6P2, EEF1A1P1, DNAH1, CYP2E1, MALL, PLBD1, RPL7AP6, WFDC6, REC8, TNFSF9, PTK2B, BTG1, UBE2B, CDH17, CALM2P3, EIF4A1P2,
MANBAL, CDC42EP5, B4GALNT3, IL2RG, ACY3, RABGEF1, ZNF783, PMS2P11, HNRNPA1P21, SYT13, RPS3AP32, SPNS2, PJA1, AKR7L, MUC5AC, CDHR2, IFI35, IFI16, PLK3, GALC, HDHD3, KRT16P3, TRBV29-1, MTCO1P29, PLSCR4,
NCF2, EGR4, RGS7, MTND4P6, ISG20, OR6L1P, PRXL2B, MTND2P24, FOXL1, NBL1, TNFRSF10B, PTPRZ1, NPSR1, FOXP2, ACVR1, CFAP91, PANX2, INPP4B, PTPRR, TMEM238L, RPS3AP29, HOXA3, PCDHGB1, HDAC9, MTCO1P18,
BCL3, NR2E3, MS4A8, DNM1, PLEKHG6, GPAT3, HMGN1P17, KRT18P52, HMGA1, FRMD1, MTND4LP1, MRPL42P4, CSRNP1, NGEF, RBMX2P1, SLC39A4, MAP4K4, AOC1, EID3, RPL37P23, CYTH4, TMC5, SYS1-DBNDD2, RPL7P28, HMGA1P6,
RPS4XP23, TMEM45B, TBPL2, VNN1, SAMD9L, GTF2IRD2P1, RPL7P59, RPL7P24, DDX60, SRD5A1, CCL14, RPL7AP66, RPS27P23, NFKBIZ, LYRM1, RPS12P26, BCL11B, CTNND1, SMIM2, HSPA8P7, CDCP1, KRT18P66, COX19, RIPK4, KRT18P36,
SLCO3A1, RPS24P8, GPR20, SPCS2P4, MYRFL, DYNLRB1, FAM50B, NAALADL1, HNRNPA1P2, CYP2W1, MTRNR2L2, ERLN, CEMIP, THBS2, PI3, RPL36P2, PLEKHM1, NAA60, MMP28, BDKRB2, HCFC1R1, MCL1, OLFM4, MTCO1P39, RPL21P120,
CDA, TMEM106B, KRT18P68, BMS1P15, HOXB2, MGLL, TMBIM1, RPL39P38, HSD3B7, JMJD1C, PLAC8, RGPD1, BMP2KL, TPK1, STAMBPL1, SHANK3, NANOGP2, CEACAM6, HBP1, CXCL2, RPL13P12, RPL36AP51, TMIE, RPS3P6, UBA52P7,
H2AP, GJB4, TMEM265, TBC1D3P1, FLRT3, ARL14, MNT, CFAP73, ANTXR2, S100A11, FHL2, KRT19P1, DECR2, ABCB11, HPCAL1, PSORS1C2, UBE2V1P6, ADGRF1, VWA3B, CALB2, SLC37A1, MUC3A, OTUD1, EPB41L1, GEM,
BANF1P2, OR52B2, TBC1D8, TMEM88, NT5CP1, HNRNPKP5, SBDSP1, KRT18P42, TOR4A, XIAP, ELOBP4, ACTG1P21, RPL37P2, PHYHIP, FTH1P11, RPL7AP4, PLA2R1, LAMA3, PCDHB18P, RPS21P1, GPD1, GPBAR1, STMN3, APOL3, AGPAT2,
DNAH12, PNMA2, GUCY2C, KRT8P48, HSFX1, CGB5, BMS1P12, BAZ2B, CDKN2B, RPL21P67, CAVIN3, FBXL9P, NOSTRIN, SLC7A7, LGALS2, MAP1LC3A, TFEB, KRT18P17, ACTBP1, PAQR5, RESF1, RPL27AP5, KIRREL1, FTH1P7, TRL-AAG2-3,
HSPA8P9, MTND1P14, DPY19L1P2, UGT1A3, PPIAP6, MYH14, KCTD5, KRT18P9, HNRNPA1P56, CCDC85B, KRT15, RPL7P51, CYCSP51, MOB3C, KRT8P31, GOLGA8M, C1QTNF8, OR7E7P, H3P6, HLA-K, MTCO2P29, RPS7P15, CLTA, ADRB1, PHLDA2,
TPM3P4, TNRC18P3, HOXA2, SACK1E, SMURF1, VDAC1P6, ADRA1D, FOXO1, VCAN, DUOXA2, DDIT3, RPS4XP2, TUBAL3, IER3, TMT1B, PLCD3, PELI1, PSMD10P2, SCGB3A2, RPL31P41, WDR64, CLDN9, NFE2L2, WBP2NL, TMSB10P2,
RPL21P116, INAVA, RAPGEF3, RPS26P6, SYS1, TINAGL1, RARS1P1, THSD7A, KRT18P10, GNPTG, SMG1P6, MSANTD1, OR11H7, RPS2P52, HOXC10, MTND4P15, GIPR, ETS1, RPLP0P7, AGR3, KRT18P27, PRODH2, DRD2, UBE2I, GBP2,
YWHAZ, EGR1, ERFE, SUN3, SYTL3, CEACAM18, CYSTM1, RHPN2, CCNI2, ARHGEF19, IFNGR1, TPD52L2, CGN, MAPRE1P3, RFLNA, PLEKHG5, DENND1C, RPL30P5, NTRK2, MAFK, FGD6, CLEC18A, RXFP4, CHMP4B, MAPK8IP3,
KLF3, CATSPER3, POU5F1, THOC6, EPHA10, C9, CYCSP52, MTATP8P1, DMBT1, SVIL2P, MTCYBP18, OR11N1P, RPE65, RPL23AP65, CDKN1A, SUMO1P3, OR7E55P, LGI3, ARRDC2, LAMTOR3P2, ADGRE5, USH1C, HCG4P8, DHRS9, ANXA4,
MRPL48P1, SLC13A3, NR4A2, CD177, ASS1P9, IRF7, BTBD10P1, CAPN5, HNRNPH1P1, RPL29P30, ACHE, DYNLL1P7, KRT18P67, RPL30P15, ATF3, TPT1P4, SLC7A9, RPL35P6, RPL31P35, RAC1P4, PHETA1, PTGES, ABTB1, UBC, KRT18P24,
NRARP, SLC44A3-AS1, AKR7A3, BIK, NANOS3, SMIM22, CD82, ZNF444P1, SNX9, NHLRC1, IFNGR2, CTF1, RPL39P5, SOX8, KLK6, SLC9A8, DRD1, LASP1NB, IRS2, EEF1A1P17, IL18, ACTN4P1, RPL7P2, SAPCD2P3, EREG,
FTH1P1, ANXA13, DMRTA1, OR2AO1P, PPP1R1C, BTF3P12, ZC3H12D, FAM53A, PRELID3BP6, BCO1, RUNX2, PCDHGB3, MICF, ARHGAP45, BCAR1P2, RPL7P10, CEACAM1, MROH3P, H3-5, RNF186, MAOB, KRT18P58, MTND3P25, RPS3P7, MUC2,
EEF1A1P19, UNC5CL, SMIM10L2A, PTPN3, FUOM, KRT8P37, RPL21P38, OR1AA1P, ZFP57, MICOS10-NBL1, SEPTIN10P1, GALNT9, RPL10P15, FCHO2, HOXC8, BTBD19, CGB8, INPP5D, PCDH1, RTEL1-TNFRSF6B, SMPDL3A, CRB3, ITGB6, PELI2, CYP2C18,
CHMP1B, KRT16, FOXD1, H2AB1, EEF1A1P42, FTH1P4, BCAP31P1, TRIM8, KRT18P47, NPC1, IMMP1LP3, EZR, UBA52P6, SLC35D3, SOX13, EIF4A1P13, EEF1A1P12, NAPRT, BATF2, B3GNT3, EEF1A1P9, ADM2, RPL7L1P1, ZNF469, ADAM1A,
SERTAD1, FHDC1, IDSP1, GREB1L, EEF1A1P30, SACK1B, CAPN12, ARHGEF34P, KRT8P21, KRT18P43, FAM209A, KLK9, KRT18P14, SGPP2, KCNK1, IL4R, TIMM9P1, CXCR5, MAPK15, KBTBD11-OT1, FA2H, CREBBP, RPS4XP21, KLK7, MUC20,
TPT1P1, PPIAP20, CCRL2, ADGRG5, GZMM, KLF6, COX6B2, EVX1, KLK8, CPM, RARRES1, NR5A2, PAX8, KRT19P3, LPAR5, RPL6P29, S100A16, TRPV3, TNFSF12, CAVIN2, MTCO3P12, RPS2P7, NPM1P26, NUDT4P2, TPM3P8,
SLC52A3, KRT18P13, MAP3K7CL, KRT18P39, COL17A1, CEACAM3, MMP24OS, PLAAT4, RPS2P2, RPL7P19, SIPA1, FTH1P2, ITPRID2, HMGA1P5, ENDOU, CPNE7, SLC10A3, EGR2, PPP1R36, GTF2IP9, ATF4P2, TRPC6, KLHL30, IGFBP3, YPEL5,
RPS5P2, DND1, LGALS9, ABTB2, SERINC2, TAC3, AGGF1P8, GNE, OR7E2P, ABCA13, AHCYL2, PTPN12, ADM, CHAC1, COX5AP2, HAS2, CALCOCO1, DFFBP1, UBBP5, RPL30P14, CYP2D8P, PPIAP11, TBX19, MGRN1, BTF3P5,
ACTBP2, SMIM31, CCDC154, GET4, TGM2, SLAMF8, STRIP2, KRT18P16, CA15P1, KIAA0040, TMEM191A, MARCKSL1P1, LGALS3, MSX2, LAT2, HSPBAP1, SLC16A5, UPK2, KLHL21, HOXC11, CYP4F33P, NUS1P1, GABRE, ANO9, FTH1P8,
ABCD1, YWHAZP3, MYOM1, RPS26P28, SLC5A10, CHIC1, GPA33, ABO, IKBKGP1, CTNNA1P1, LRRC66, WFDC2, GTF2IRD2, HMGA1P2, RPL5P12, KRT8P20, EPHA2, HSPA9P1, MOG, RPL34P34, TMEM150B, RGS2, AMPD3, RPL7AP60, DTX2P1,
CYB5B, BTG2, DYNLL1P2, RPL7AP30, KRT8P38, WFDC3, FAM209B, SLC68A2P, IFIT3, FAHD2P1, ASS1P12, S100A5, CYP2B7P, LRRC75B, EVI2B, PTPRE, MTCO1P3, FGD5, SLC35C1, TNFAIP2, SLC25A5P6, APOBEC1, RASL12, NWD2, MTCO3P29,
MTCO3P27, EIF1P6, CLCA3P, GNB5, NECTIN1, PNPLA7, SPNS3, CREB3, SORL1, PRKCG, OR2A1, ISL1, RASSF6, STAT6, CLDN7, MLPH, PPP1R3B, FAM43A, TOX3, KLF2, MAP2K3, RPL36AP15, OR7E117P, EFNB2, RPL12P35,
CCL24, KRT8P30, CASP16P, OR7E24, HNF1A, MFSD2B, ATF4P1, KRT8P49, FTLP2, KLRC2, RALGDS, KRT18P21, TNFRSF25, HNF4A, CYP2D7, TRBV29OR9-2, EEF1A1P7, CALML4, TMEM176A, ADAP1, CYP4F25P, PPP1R15A, DOCK5, MTND3P23, RPL12P21,
LRATD2, CYBRD1, ANKDD1B, PRR15L, YWHAZP2, TPT1P7, NTF4, BIRC3, CGB7, CLEC2B, ACOT1, STK31, ZFP36L1, LIPN, FGF3, RCN1P2, HNRNPA1P7, ARHGAP42, HAL, TRIM25, MKRN5P, DNLZ, HPCA, EIF4A1P10, OSMR,
RAMP1, RPL21P119, MTCO1P24, PABPC1P3, TRIP10, XDH, RPS23P9, TCF7L2, EIF1P7, IL1A, KLK14, CYCSP38, KDM6B, ZNF395, PRSS22, CREB3L3, BAIAP2L1, OR13H1, HNRNPA1P60, PIWIL2, RPS12P5, PPIAP21, DYNLT4, KCNK7, SFN,
NUDT4B, BCL2L14, CDC42EP2, FOSL1P1, MYH16, SKP1P1, GCHFR, LYPLA1P3, EPS8, GSDMD, NIPAL1, ZNF137P, THNSL2, MTCO1P22, VPS37D, RIN1, CYCSP45, PLEC, LYPD3, SEPTIN14P2, C7orf57, PCDHB15, SLC4A9, ELMO3, MSLNL,
SQSTM1, ARL4C, VAMP5, AOAH, TMSB10P1, MTCO3P13, RPL15P21, IRF9, RPL39P18, RNF39, TNFRSF11B, KLHL35, MDGA1, PLA2G4B, AKR1C3, MUC17, RPS4XP4, SNX8, FTH1P12, MTND4P10, PALM2AKAP2, BTF3P4, PRELID3BP4, RPL23AP34, GPR35,
BANF1P3, ANO1, PTPRH, CEP126, RPL7P1, ANK1, CHST15, ZBED2, FUCA1P1, ADRA1B, NUDT4, LBX2, STRA6, CLIP2, BEX5, FOSL1, ARHGEF38, ACR, ZRSR2P1, PRELID1P1, OR10V3P, FAUP1, NR1I2, SLC15A3, RPL13AP5,
YWHAZP8, HMGN1P26, LRRC56, TNFRSF14, DPP4, ADIRF, OASL, GCOM1, KBTBD11, KRT18P35, EDAR, CYBA, MYO18A, PTGES3P1, CYCSP34, NTSR1, MGAM2, VPS37B, VSIR, KRT8P11, RALGPS2, KCNK5, EFNA2, S100A11P2, TMEM184A,
ARPC1B, ST3GAL1P1, PIWIL1, MOGAT3, RHBDF1, SHH, FOXQ1, CTAGE8, FDPSP7, GLRXP3, RPL10P3, PTMAP3, OR13E1P, KRT8P22, EPSTI1, RPS6P16, ARMCX4, PRR15, PLEKHM1P1, F2RL1, NT5C3AP1, RPL35P2, SLC16A4, SOX15, CD79A,
HEATR4, RPL7P31, CIART, ATP5MC1P6, UGT1A1, KRT18P23, CSTL1, RPL6P30, CDX2, GPRASP1, DENND3, LHFPL2, ALDH1A3, CPNE5, SLC14A1, TBC1D3L, SRD5A3P1, NMRK1, TSPAN8, SPSB2, TMSB10, DDX60L, OR7E38P, VDR, KRT18P49,
KRT18P18, MOB2, ATG16L1, AADACP1, RPL31P63, NMNAT2, SMAGP, MTND6P4, CAPN2, EDN3, ITGA2, PRELID3BP7, YWHAZP6, RPS4XP18, CD1D, MDK, CREBRF, HRCT1, FNDC3CP, BTNL8, PPIAP23, KRT18P45, DDX10P1, PBX4, AREG,
H2AZP6, SPRY3, R3HDM4, TNK1, TSNARE1, RAB41, GNRH1, ANGPTL5, KRT8P39, SLC23A3, LRRC37A, HMGN2P25, YWHAZP5, RPS8P10, PHB1P19, EPS8L3, ATP13A2, TMBIM4, LAD1, ARPC3P5, SPINT2, CNKSR1, TMEM127, GCNT7, TMEM139,
CAPG, HHLA2, AP5Z1, ZFP3, MUC5B, MEF2D, DAZAP2, LEMD1, NMUR2, RPL7AP58, GRAPL, NPM1P36, PSMD8P1, KRT8P24, CXCR3, RSU1P1, PRSS3, NFAT5, TMEM238, RNPEPL1, PIK3IP1, GNRHR2P1, TLR6, AADAC, SMIM15,
RAB40C, FAM180A, HMGN2P28, KRT8P45, RASL10A, LDHBP1, HNRNPA1P57, EIF3LP3, TMEM92, CHN2, FRMD3, TPMTP1, MANSC4, PRSS21, ITGB8, P2RY2, NOS2P3, MAPRE2, EEF1A1P15, DGAT1, CBLN3, LSM3P2, KRT8P23, PLEKHG2, VPS28,
TUBB2BP1, OR7E43P, PKP3, GAPDHP66, EEF1GP8, KRT18P56, PITPNM1, SPATA31E1, GTF2IP13, ECEL1P2, HOXB3, DNAJC5, TTC22, ISCU, UNC93B3, PARP8, TRIM40, SMCO2, RTEL1, CEACAM5, TMEM151A, UBA52P5, TRAF5, PKDCC, PLXNB3,
CLDN23, GALNT4, SLFN13, HCG9P5, PSAT1P3, CDH15, SLC22A13, ELFN2, GPR183, HENMT1, PDLIM7, OR7E13P, PRSS51, PRELID3BP5, UGT1A9, RPL27AP, MTCO1P40, PRSS41, BCL7B, RASSF10, GDA, KPNA7, TMEM176B, MAP1LC3B2, RIOK3,
UGT1A12P, SYT17, ACTBP9, LFNG, CAMK2N1, TICAM1, SPINK1, MTCO1P45, KRT8P14, TNIP1, DUSP8P1, BMP2, NFKB2, FTH1P15, TLR3, UNC93B1, KRT18P41, ALPK1, SETP7, EEF1GP3, RPS21P4, LDLRAD2, GRHL3, SOWAHC, PROSER2,
CDSN, OMP, SLPI, PERM1, UNC93B6, SESTD1, CLDN12, TMIGD3, KRT18P20, TNFRSF18, KLRC4, PDCL3P4, MTMR11, EGR3, DDX39BP2, PCDHGB7, EEF1GP4, CLIC5, PCDHGC4, HOXC12, CTSS, RPL36AP26, PGAP6, IQCN, PTENP1,
ZFAND6P1, ARPC3P1, TRPM6, MTATP6P26, SELPLG, TTLL6, NPHS1, SERINC5, MBP, CAMK1G, GJC2, FAM110C, WDR45BP1, BCL9L, CFAP46, DDAH2, KRT8P5, GPER1, MAGEA5P, LDHAP2, PATE2, FCGBP, SHC1P2, MICAL2, ARPC3P2,
OGDH, IGFALS, PTPRCAP, ASPHD1, KRT8P35, INPP5K, RPL7P48, NLRP9, KRT8P7, HCG4, FADS2B, PTGER1, GOLGA8DP, ITPR3, SLC45A4, ALS2CL, ACTG1P3, GADD45B, CYP4F10P, CLDN5, RPL10P14, RPS2P48, RPS7P11, SCN2A, IL32,
DOC2B, SNRPCP19, PRSS55, BHLHA15, ATP2B1, LAMC2, RPL23AP96, KLRC3, SLC44A5, TP53INP2, ADAM8, PRDM1, RPL30P7, CTSB, GTF2IRD2B, EEF1A1P36, KRT18P29, KRABD1, IFNE, CDNF, SLC2A3P1, DPP9, SDR16C5, PYGB, LMNTD2,
RPL7P37, IL33R, CYSRT1, NAT2, ATG9B, THBD, RNASET2, SH2D4A, HAS3, TAFA3, RAB11FIP1, CIMIP2B, TNFAIP3, CYTH2, PIRT, ITPK1, MUC20P1, DHRS3, KRT18P60, TM4SF5, PRAP1, RPL30P4, TIMM8AP1, HLA-J, MBOAT2,
PCDHB10, WNT10A, MDFI, RPL23AP26, RGPD2, GPR17, MTCO1P2, PON3, RPS7P1, S100A11P1, EGFR, CTSA, TJP2, GRK5, KRT18P26, SOCS5P4, BATF, TMPRSS2, BRI3P1, ACTBP6, AZGP1, C8G, REG4, YPEL3, RNF223,
NFATC2, PLAU, H3P12, ATP6V1G1P4, OR2A13P, MET, OSBPL3, MROH1, FAM3C, ANGPTL2, SSTR5, CT62, SNRPGP3, RPS2P35, MTCO1P42, ERBB3, TNFRSF10C, KLHL4

Gene list: ASPC1
